Organism: Homo sapiens
Source: Probes & Drugs

Targets (11):
- KCNJ8 (potassium inwardly rectifying channel subfamily J member 8): biochemical pActivity 7.35
- KMT2A (lysine methyltransferase 2A): biochemical pActivity 4.4
- LEF: biochemical pActivity 4.9
- ABCC8 (ATP binding cassette subfamily C member 8): biochemical pActivity 7.35
- CYP3A4 (cytochrome P450 family 3 subfamily A member 4): biochemical pActivity 5.3
- CYP1A2 (cytochrome P450 family 1 subfamily A member 2): biochemical pActivity 4.9
- CYP2D6 (cytochrome P450 family 2 subfamily D member 6 (gene/pseudogene)): biochemical pActivity 4.4
- ABCC9 (ATP binding cassette subfamily C member 9): biochemical pActivity 7.35
- KCNJ11 (potassium inwardly rectifying channel subfamily J member 11): biochemical pActivity 7.35
- FFP: biochemical pActivity 4.05
- MEN1 (menin 1): biochemical pActivity 4.4

Compound: P1075
